aly-2 (Chromatin target of PRMT1 protein C-terminal domain-containing protein)
Caenorhabditis elegans, ChIP-Atlas target genes

Method: ChIP-seq peaks within 1 kb of the transcription start site, averaged over public experiments; at most 1,000 genes are listed

Genes ranked by mean peak score (523):
C26H9A.3, C55C3.8, srv-21, Y57G11C.8, F39E9.14, Y80D4G.2, frm-5.2, srz-32, Y57G11C.1130, clec-9, Y62E10A.3, K08D8.6, K08D8.1, egas-1, clec-47, trf-2, clc-23, Y71A12B.12, Y51B9A.5, sre-47, srh-246, srt-28, C24B9.3, T13G4.4, fbxa-75,
ugt-24, C49A9.6, cka-2, K08E7.8, rgs-8.2, Y1A5A.1, C36E8.6, egg-5, rgs-8.1, sdz-19, asp-19, Y8A9A.2, ZK1248.17, H41C03.3, fbxb-72, str-52, srbc-20, cdc-48.1, srd-43, tyr-5, ZK1053.2, tim-1, Y75B8A.23, Y50D4B.2, Y47H10A.4,
snf-7, F44E5.5, gasr-8, rpl-15, K11H12.8, K11H12.1, T27A8.7, mog-4, rpl-35, cox-5A, ins-13, fmo-2, Y23H5B.3, rpl-3, best-18, idh-1, spcs-3, K12H4.5, K12H4.3, pmp-2, ikke-1, R107.2, rpl-12, lin-54, ttc-7,
ddp-1, C53C11.4, ntl-11, rpl-18A, cyc-2.1, Y17G9B.5, Y49A3A.3, kel-3, cmtr-1, E01B7.2, C06H5.8, rbd-1, eelo-2, T23F6.3, C06A1.6, agt-2, Y105C5A.1272, Y105C5A.1268, F09E5.3, elk-2, ska-3, rps-12, lsm-5, W09C5.12, tra-3,
dld-1, cdc-6, acin-1, nspg-9, mig-5, cct-1, Y57G11C.22, lig-4, akap-17A, clk-2, C07H6.2, fbxb-58, C45B2.8, Y62H9A.7, hex-3, fbxb-85, tmie-1, ufbp-1, gpap-1, scpr-1, rps-3A, ifet-1, set-21, sec-61.G, rpl-7A,
F32D8.13, F08G2.5, nlp-4, F59C6.18, F48A11.4, col-144, F59A6.11, rsp-4, ndx-6, mrpl-28, set-16, drr-2, sec-15, mics-1, lpd-9, gst-27, gst-26, erh-1, C28G1.2, Y94H6A.3, prmt-5, sor-3, mrps-7, Y57G11C.3, iff-2,
cct-8, Y55F3AR.2, F54C9.14, eel-1, cox-6B, nduc-2, Y71H2AM.20, dnsn-1, F13H8.2, C24H12.4, rpl-11.2, hsp-12.3, F38E11.9, T06E4.5, nrde-2, mdt-19, atad-3, apb-1, lam-1, fust-1, cpt-2, W03F8.4, C08F8.9, nxt-1, swp-1,
rpl-23, vps-4, rpb-11, W01G7.4, vps-37, rde-2, pfd-6, rps-20, ekl-4, eif-3.B, phm-2, ints-8, tasp-1, rnf-113, bag-1, K01G5.10, pigq-1, F54D5.7, wwp-1, lin-9, icd-2, epg-8, chd-7, snrp-3, C33A12.4,
C33A12.3, puf-9, atat-2, wdr-46, smr-1, ins-39, C34C12.8, smu-1, pqn-51, K11D12.14, fbxl-4, tag-340, nhl-2, ima-2, F31E3.12, B0511.11, lelo-2, snr-6, ZC204.13, Y49E10.16, nra-2, lin-53, ppm-1.A, eif-3.C, sri-5,
rsr-1, syx-5, F55A11.1, dpm-1, tomm-20, srpa-68, srh-16, rps-15A, polh-1, tba-2, hpr-17, cdk-5, syf-3, F32A11.1, C47B2.2, vig-1, rps-28, Y41D4B.4, mekk-3, scpl-3, spc-1, haf-3, cpz-1, F57A10.2, C27C12.4,
C27C12.1, D2096.7, hmgs-1, F25B4.4, snr-4, col-63, Y53C12A.6, set-26, tsr-2, spd-5, npp-6, eif-2Bgamma, nucb-1, eef-1G, ctf-4, vps-22, klp-6, C27F2.9, ajm-1, B0284.3, F32D8.7, csp-2, tag-281, tag-280, Y105C5A.1,
mpc-1, cdk-14, serp-1.1, pcrg-1, E04F6.6, rfc-4, eef-1A.1, dnj-9, M70.5, gmps-1, cap-2, rps-19, hsr-9, rps-15, rpl-35A, farl-11, cye-1, F36A2.9, pcyt-2.1, C04B4.6, Y39B6A.43, B0205.9, K02C4.2, dbt-1, top-2,
npp-3, epg-7, dpf-3, rme-4, plrg-1, atx-2, ecps-1, C26B2.7, spig-18, rpb-7, Y54E10BR.2, pola-1, Y47D3A.1, cyn-3, pak-2, ndk-1, cert-1, C45B11.9, C45B11.8, spe-15, rpl-37A, bop-1, pdhk-2, thoc-7, rpl-29,
pck-2, B0513.4, spas-1, rde-8, rbm-7, edc-4, ZC477.3, mrck-1, clec-175, sco-1, rpl-23A.2, pcaf-1, C34B7.1, C14A11.9, C01F1.6, rml-4, mek-5, dnj-11, col-92, cnk-1, F38A5.2, C37A2.8, F13C5.2, wve-1, pde-12,
R06C1.4, rsl-24D1, mtm-3, ZK829.7, T26G10.1, kin-14, his-37, adss-1, K08F11.1, C50F4.6, spn-4, spe-39, sftb-1, rsp-2, rsp-1, nhr-142, mpk-2, mes-2, hst-2, fbxa-90, ego-2, efl-1, Y53H1C.3, R10E4.1, F44E7.9,
F17E5.2, spat-2, cblc-1, aex-5, ZK546.2, ZK546.19, mecr-2, Y20F4.8, supr-1, irld-1, dnj-28, vps-51, mrpl-12, lin-35, Y39A1A.22, Y39A1A.21, Y39A1A.20, gcy-33, cpr-9, nola-3, atp-3, Y62F5A.12, R119.3, ndab-2, F27C1.2,
vps-32.1, mrps-16, ilcr-2, icd-1, col-72, C56C10.7, pro-1, enee-1, nduf-11, dpy-11, F42A6.6, wapl-1, trm-1, tag-65, sre-23, soc-1, pmt-2, pafo-1, mig-38, ints-2, htz-1, epg-9, eif-3.E, dnj-13, ccz-1,
Y87G2A.18, Y87G2A.1, Y17G7B.18, K11D2.4, F54D5.9, F40F11.3, B0511.17, Y59A8B.24, rpl-22, jun-1, ify-1, hrpu-1, F45D3.4, C16D2.1, natc-1, dnj-22, cbp-1, K07C5.3, K07C5.13, twk-48, rpa-2, osm-11, ZC506.1, rpb-12, hat-1,
gst-9, daf-10, aly-2, T02E1.2, M03C11.3, rps-24, phb-2, nhr-49, ztf-7, tub-2, sar-1, rps-6, metl-1, mdt-26, mans-3, ift-43, hrpu-2, hmg-1.2, fut-3, chst-1, Y71G12A.5, ngat-1, C41C4.9, wee-1.3, seip-1,
mrpl-55, mif-4, ipla-6, eef-2, cup-14, clu-1, clsp-1, prp-40, Y53C12A.11, ndub-8, Y50D4C.5, T26A8.4, pdtf-1, H35B03.2, egl-30, C53H9.4, simr-1, hsp-60, Y22D7AL.10, C06A5.3, mev-1, ced-9, T07C4.12, tre-1, par-5,
dad-1, gcn-1, drsh-1, coa-3, Y43F4A.4, F35D11.4, C24H11.2, C24H11.1, sop-3, rpn-3, mfsd-13.1, imb-1, hsp-110, clec-223, malt-1, cept-2, ceh-38, swsn-3, sprr-2, C14B9.3, rab-5, nmat-2, lab-2
